ABalaappppa
Caenorhabditis elegans, Alliance of Genome Resources curated wild-type expression

embryonic cell

Identifier: WBbt:0006560
Parent terms: is a embryonic cell

Genes expressed here (2):
- elt-6 (Transcription factor elt-6): (Nematoda Life Stage, in situ reporter) PMID:11532911
- egl-18 (Putative transcription factor egl-18): (Nematoda Life Stage, in situ reporter) PMID:11532911
